GO term: G protein-coupled serotonin receptor signaling pathway
Species: Caenorhabditis elegans
Database: Gene Ontology annotations
Description: The series of molecular signals generated as a consequence of a G protein-coupled serotonin receptor binding to one of its physiological ligands.
Identifier: GO:0098664
Synonyms: G-protein coupled serotonin receptor signaling pathway
Parent terms: is a G protein-coupled receptor signaling pathway
Child terms with annotated genes: adenylate cyclase-inhibiting serotonin receptor signaling pathway (2)
Aspect: biological process
Evidence codes: IEA electronic annotation

Genes annotated directly: involved in, IEA (6):
- ser-6 (G-protein coupled receptors family 1 profile domain-containing protein)
- tyra-3 (G-protein coupled receptors family 1 profile domain-containing protein)
- dop-1 (Dopamine receptor 1)
- ser-7 (G-protein coupled receptors family 1 profile domain-containing protein)
- dop-6 (G-protein coupled receptors family 1 profile domain-containing protein)
- dop-2 (Dopamine receptor 2)

Further genes annotated to more specific terms (2):
dop-4, octr-1
